diabetic ketoacidosis
Xenopus laevis, Alliance of Genome Resources disease annotations

A metabolic acidosis that is characterized by the shift of acid-base status of the body toward the acid side accompanied by the accumulation of ketone bodies in body tissues and fluids, resulting from uncontrolled diabetes mellitus.

Identifier: DOID:1837
Synonyms: diabetic acidosis; diabetic ketoacidoses; diabetic ketoses; diabetic ketosis; ketosis-prone diabetes mellitus; KPD
Parent terms: is a metabolic acidosis; is a Diabetes Complications; is a Ketosis
Evidence codes: IEA electronic annotation

Associated genes (2):
- aqp2.S (aquaporin 2 S homeolog): marker via orthology, IEA based on AQP2 (Hsa)
- aqp2.L (aquaporin 2 L homeolog): marker via orthology, IEA based on AQP2 (Hsa)
